Disease: low molecular weight proteinuria with hypercalciuric nephrocalcinosis
Species: Rattus norvegicus
Database: Alliance of Genome Resources disease annotations
Description: A Dent disease characterized by elevated levels of low molecular weight proteins in the urine, hypercalciuria, and nephrocalcinosis that has material basis in hemizygous or homozygous mutation in the CLCN5 gene on chromosome Xp11.22.
Identifier: DOID:0111815
Synonyms: low molecular weight proteinuria with hypercalciuria and nephrocalcinosis
Parent terms: is a Dent disease; is a nephrocalcinosis; is a Hypercalciuria
Evidence codes: IEA electronic annotation

Associated genes (3):
- Clcn3 (Cl-/H+ antiporter 3): implicated via orthology, IEA based on ClC-c (Dme)
- Clcn4 (Cl-/H+ antiporter 4): implicated via orthology, IEA based on ClC-c (Dme)
- Clcn5 (Cl-/H+ antiporter 5): implicated via orthology, IEA based on CLCN5 (Hsa), ClC-c (Dme)
